# MYO5A

Organism: Homo sapiens
Source: miEAA, miRTarBase mature

microRNAs (71):
- hsa-miR-193b-3p
- hsa-miR-519d-5p
- hsa-miR-6848-3p
- hsa-miR-511-3p
- hsa-miR-515-5p
- hsa-miR-490-3p
- hsa-miR-1470
- hsa-miR-6842-5p
- hsa-miR-6868-3p
- hsa-miR-424-5p
- hsa-miR-519e-5p
- hsa-miR-4645-3p
- hsa-miR-6752-5p
- hsa-miR-3124-3p
- hsa-miR-92a-3p
- hsa-miR-6756-3p
- hsa-miR-3668
- hsa-miR-4685-3p
- hsa-miR-7110-5p
- hsa-miR-4524b-5p
- hsa-miR-7852-3p
- hsa-miR-1303
- hsa-miR-5088-3p
- hsa-miR-297
- hsa-miR-15b-5p
- hsa-miR-8079
- hsa-miR-3934-3p
- hsa-miR-3650
- hsa-miR-16-5p
- hsa-miR-144-3p
- hsa-miR-5695
- hsa-miR-3663-5p
- hsa-miR-5195-5p
- hsa-miR-649
- hsa-miR-103a-3p
- hsa-miR-6749-3p
- hsa-miR-646
- hsa-miR-4287
- hsa-miR-3667-3p
- hsa-miR-6131
- hsa-miR-497-5p
- hsa-miR-4667-3p
- hsa-miR-4524a-5p
- hsa-miR-223-5p
- hsa-miR-6734-3p
- hsa-miR-141-5p
- hsa-miR-6792-3p
- hsa-miR-1245a
- hsa-miR-6843-3p
- hsa-miR-195-5p
- hsa-miR-6884-3p
- hsa-miR-4455
- hsa-miR-92b-3p
- hsa-miR-642a-5p
- hsa-miR-573
- hsa-miR-4691-5p
- hsa-miR-15a-5p
- hsa-miR-4733-5p
- hsa-miR-145-5p
- hsa-miR-567
- hsa-miR-6838-5p
- hsa-miR-6867-5p
- hsa-miR-500a-5p
- hsa-miR-6747-5p
- hsa-miR-3662
- hsa-miR-4795-5p
- hsa-miR-32-5p
- hsa-miR-574-5p
- hsa-miR-503-5p
- hsa-miR-3616-5p
- hsa-miR-484
